Organism: Homo sapiens
Source: Enrichr library BioPlex 2017
Set type: proteins that physically interact with the named protein or belong to its complex
Resource: http://bioplex.hms.harvard.edu/

Genes (15):
HNRNPA1, MRPL10, MRPL12, MRPL28, MRPL35, MRPL39, MRPL4, MRPL41, MRPL42, MRPL47, MRPL50, MRPS30, PPAN, RPL18, RPS8

Gene list: MRPL3
